Organism: Homo sapiens
Source: miEAA, NPInter mature

microRNAs (5):
hsa-miR-151a-3p, hsa-miR-151b, hsa-miR-28-3p, hsa-miR-3139, hsa-miR-708-3p

microRNA set: SCAPER
